GO term: cartilage development involved in endochondral bone morphogenesis
Species: Bos taurus
Database: Gene Ontology annotations
Description: The process whose specific outcome is the progression of the cartilage that will provide a scaffold for mineralization of endochondral bones.
Identifier: GO:0060351
Parent terms: is a cartilage development; part of endochondral bone morphogenesis
Child terms with annotated genes: chondrocyte differentiation involved in endochondral bone morphogenesis (5); growth plate cartilage development (5)
Aspect: biological process
Evidence codes: ISS sequence or structural similarity

Genes annotated directly (1):
- HOXA11 (homeobox A11): involved in, ISS

Further genes annotated to more specific terms (6):
- ANXA6 (annexin A6)
- ATF2 (activating transcription factor 2)
- CER1 (cerberus 1, DAN family BMP antagonist)
- NPPC (natriuretic peptide C)
- RARG (retinoic acid receptor gamma)
- SOX9 (SRY-box transcription factor 9)
